Organism: Homo sapiens
Source: DisGeNET, all sources
Class: Disease or Syndrome

Score below 0.1, mostly text-mined (9):
NGF BDNF CSF2 LAMC2 MOG NGFR PHEX DUSP26 NLRP3

Disease: Central neuropathic pain
UMLS: C4087506
